Organism: Rattus norvegicus
Source: miEAA, GO Annotations indirect mature

microRNAs (1):
- rno-miR-34a-3p

microRNA set: negative regulation of platelet formation (GO:1905220)
